JIB-04
Homo sapiens, Probes & Drugs

Targets (12):
- KDM4A (lysine demethylase 4A): biochemical pActivity 6.54
- KDM4B (lysine demethylase 4B): biochemical pActivity 6.54
- KDM4C (lysine demethylase 4C): biochemical pActivity 6.27
- KDM4D (lysine demethylase 4D): biochemical pActivity 6.54
- KDM4E (lysine demethylase 4E): biochemical pActivity 6.5
- KDM5A (lysine demethylase 5A): biochemical pActivity 6.64
- KDM5B (lysine demethylase 5B): biochemical pActivity 5.3
- KDM5C (lysine demethylase 5C): biochemical pActivity 4.38
- KDM6B (lysine demethylase 6B): biochemical pActivity 6.08
- TET1 (tet methylcytosine dioxygenase 1): cellular pActivity 5.74
- TET2 (tet methylcytosine dioxygenase 2): cellular pActivity 5.52
- TET3 (tet methylcytosine dioxygenase 3): cellular pActivity 5.01
